Organism: Macaca mulatta
Source: Gene Ontology annotations
Aspect: biological process
Evidence codes: IBA biological aspect of ancestor; IEA electronic annotation; ISS sequence or structural similarity

Genes annotated directly (3):
- HSPD1 (heat shock protein family D (Hsp60) member 1): involved in, IBA
- TLR3 (toll like receptor 3): involved in, IEA; ISS
- LOC693438 (heat shock 60kDa protein 1 (chaperonin)-like): involved in, IBA

Genes annotated directly: involved in, IEA (20):
CHUK, DDX3X, DHX36, DHX9, IRF3, IRF5, IRF7, MAVS, MMP12, NMB, NMBR, PTPN22, RIGI, SETD2, STAT1, TBK1, TLR4, TLR7, TLR8, TLR9

GO term: positive regulation of interferon-alpha production
Any process that activates or increases the frequency, rate, or extent of interferon-alpha production.
Identifier: GO:0032727
Synonyms: up regulation of interferon-alpha production; up-regulation of interferon-alpha production; upregulation of interferon-alpha production
Parent terms: is a positive regulation of type I interferon production; is a regulation of interferon-alpha production
Regulates: positively regulates interferon-alpha production
